Transcription factor: ZFP1 (ZFP1 zinc finger protein) (part 2 of 2)
Species: Homo sapiens
Database: TFLink, small- and large-scale evidence

Targets, continued:
CCS, CCNB1IP1, SNAP23, CFAP54, TIMM23, OGDHL, NDRG4, ERMARD, RUFY4, GZF1, CEP112, SNRPB, NOMO3, BTBD10, TRIAP1, ZNF354A, ALDH3B1, SLCO3A1, GFER, HNRNPUL1, PITHD1, CTSB, APOL6, LDLR, RFC3,
HNRNPDL, KIF23, ABCA4, TAF13, FXN, GPR6, CEP170B, LSM5, C2orf68, ATP2A2, ARHGAP18, POLM, INPP5F, LSM4, ESRP2, SSTR5, TGIF1, LMNA, PPA2, C4BPB, GSTCD, IRF9, TDP2, STXBP1, CYB5R4,
ZSCAN30, NUP205, TLE6, ETFDH, ZC3H3, ZNF134, TOMM40L, MED20, PFDN4, TMEM181, CENPA, LIPT2, LAMTOR5, SORT1, CYP2D6, NELFA, RGS20, GRPEL2, METTL16, TMEM198, ANKRD40, TMEM222, SNX12, UPK3BL1, TMEM167A,
AMBP, ATP1A1, IL6, CUEDC1, NR2C1, OXSM, TBL1X, CLCN3, ACP3, SRRM3, SGK3, KLF11, NUDT18, LARP1, C15orf61, RNF24, TBC1D8, MAPK13, SDHAF1, TMEM79, DPH1, RPS15A, STARD13, C2orf78, HSPA8,
VPS16, TTI2, ATF7-NPFF, PDK4, CHM, TSGA10, ANKHD1-EIF4EBP3, ZNF624, SARAF, RBM45, ELAVL1, SPRYD4, AIMP2, ACBD4, SPATA20, CES1, ITPA, CD46, NCOA3, ZFYVE27, GALNT10, RAG1, PECR, TRPM4, BOLA3,
UBXN4, NOL3, CSNK1D, GOT2, OGFOD1, ALAD, LRP12, KRT10, IFI35, SP5, CEP350, CDCA2, MIX23, NUFIP2, IFITM2, MTMR11, GAB1, SLC38A12, MFF, RPF2, ZNF26, PSMD6, CAPRIN1, RPL27A, SHROOM1,
COASY, NAA20, CUTA, TIPARP, SERPINF1, CENPQ, SDC1, CPD, TNFRSF10C, MED16, MIEF1, AAGAB, ZBTB38, GLO1, SP3, OARD1, FOXO6, PPP4R2, COA4, VASH2, AAK1, BBS4, THAP5, DHRS4, FAAH,
DGAT1, CHI3L2, EIF3G, MEPCE, MNT, MAPK6, SLC43A1, POLR3C, INSR, MARS1, GDF9, ARG1, STX1B, ACY1, CDC73, RBBP5, PEG3, ECT2, UTP3, ZER1, ACAA1, QRICH1, DRD3, RCOR1, UTS2B,
TXNL4A, HNRNPF, MAMDC4, ALG1, MXRA7, SRGAP2, ALB, TEAD2, ORC5, ZNF48, IMPDH2, KCTD5, ASNSD1, ZCCHC4, ZNF721, TTC28, LSM14A, RNASE11, ERCC8, EXOSC9, CIAO2B, ARHGAP5, MAFA, WARS1, PVRIG,
CHPT1, ZNF581, RAB3C, MYNN, CENPS-CORT, FBXO8, FASN, FOXA3, SLC4A2, SYNE1, SAP30, MTNAP1, RNF220, PCSK9, DLG2, STKLD1, CDCA8, SLX4, FBXO31, EAF1, SHC1, OSBPL9, TCEAL9, ABCA10, VPS39,
YIPF3, FAM193B, TIGAR, EFNA3, FAT1, PXK, NCBP3, CYP21A2, TSEN54, TMEM14A, DHX37, MDH2, G6PD, C1RL, NDUFA3, CHURC1-FNTB, EEFSEC, TBP, TCFL5, GSTM4, EXOC5, ACYP2, TMEM191B, LPXN, LMO1,
TMEM63B, CHD2, ICAM1, ELFN1, HAX1, SERINC4, TOR3A, PIM3, ZNF8, COPS8, APAF1, ACOT7, PPT2, LHFPL5, MASP1, FYN, GGT1, MYCL, PIK3CA, IVD, LZTR1, AIFM3, CARS2, SCNN1D, NUBP1,
SLC17A1, SCAP, MBIP, ZMYND12, SF3A3, TBCEL, DPY19L4, SWAP70, CXCL12, DOCK4, SF3B5, CDK5RAP2, SEZ6, TRAPPC14, CDC37L1, MTMR14, RPUSD2, SLC7A6, COX11, WDR18, FLVCR2, SLC1A4, PLXDC1, PSMD3, POC1B,
STAR, SFT2D3, BAZ2A, SERPINE1, CCDC117, CRLS1, ENPP7, XYLB, COL27A1, IFT20, GYS1, BRD2, ARAP1, SMARCD2, SOD1, RIT1, ANKRD23, CFAP206, RPS6KA2, SLC39A8, SLC66A3, ZNF383, GNPDA2, DDX11, UEVLD,
SAMD4B, CLINT1, VPS33B, TTC31, BRWD1, TMC6, B4GALT4, MVB12B, LEPROT, TRAPPC8, TOP6BL, POM121, TNK2, ACOX2, BMERB1, SNORC, TSC2, TMEM216, ADGRG6, PEAK1, FKBP1A, RAB5IF, DPH5, HRC, NUDT1,
PACSIN2, SLC12A1, ZNF114, ASB6, ANKRD20A3P, EEF1AKMT2, ARSB, OBI1, ANKRD1, BCAS1, GSTA4, SCAND1, C1QTNF6, CTTNBP2NL, GCNT3, C14orf93, PKIG, ACAA2, WDFY1, GLDC, AIRIM, RNF13, GXYLT1, STK4, CCDC12,
STX2, ZNF862, ASAH2B, COG2, HYPK, POLE3, ARMH3, ATG16L1, AFP, FAHD1, PICK1, ZC3H12A, PGAP4, MRPL38, DUS2, PWWP2A, SLC35A5, SLC60A1, CASP4, ILK, AREL1, SPACA5, YBEY, CSTPP1, CABIN1,
PPP1R14B, SLIRP, KAT14, NTSR2, TMEM179, MBL2, ZNF554, GFM2, IL17RD, THEM4, TNFRSF10D, NOLC1, EFTUD2, SCRN2, RALGAPB, HSPE1, FAN1, C19orf73, DGKD, LARP1B, RSF1, SPATA22, CHTF8, ANTKMT, PPIL2,
KCNC1, CRYGC, POMP, MEST, AKAP11, SEMA3B, OAT, CDK19, RIF1, ATP2B4, USP10, EXOC6B, CA5A, CXCL17, EDF1, GFM1, EFL1, HPS6, CHPF, YTHDC2, YJU2B, VPS36, NINJ1, NMRAL1, HIGD2B,
SOS1, UAP1, DIXDC1, KRT19, EPHB4, CD320, RASA1, AMD1, C5, MPST, ZNF91, METTL8, EIF1B, IPO7, CLDN15, POLR3D, RBM19, RTEL1-TNFRSF6B, RAD18, NDUFB3, ATP6AP1L, WTAP, DNMT3B, APPL2, MTF2,
DLST, RAMAC, RAF1, PIK3R1, RRP1B, CTDP1, PAFAH1B3, SLC36A1, TFAP4, SLC2A14, SMARCAD1, RPS13, ZNF587, DOP1B, SOX13, HAAO, NR1H3, GPER1, EIF2B4, CLASP1, TTC7B, SYNJ2, USP42, KPTN, TMEM43,
NARS1, SPRYD7, ITGA7, HDAC1, RNF10, BTBD18, SMPD4, TRAPPC5, TK1, FAABTP, L3MBTL1, RPS23, TUBG2, SLC24A1, RLF, AAMDC, STX16-NPEPL1, FOXA1, ITFG2, NREP, SLC9A1, LSAMP, NSFL1C, TASOR2, SH3GL1,
ATRX, ZNF501, NFKBIL1, TTBK1, CCDC88B, AGPAT3, EXOSC3, PGM3, RAB27A, SCRIB, LMNTD2, CDK11A, MCM8, CLUH, PRRC2C, RAMP1, APBA1, HINFP, CNOT1, GGCX, KLHL24, RPN1, HMBS, TRIM14, DPH7,
MIB1, RFFL, TRIM69, POLDIP2, ZNF669, YARS1, TBCCD1, CRAMP1, MALSU1, METTL6, MRPL53, ADGRA3, KIF12, PRRC2A, SAFB2, STX12, GIN1, SLC12A2, PAQR4, CNKSR3, RBAK-RBAKDN, CAB39, MMACHC, SMG1, PLEKHA7,
RNASE2, TYW1, CYBC1, HNF1A, MAPK8IP2, SRARP, AQR, TMEM131, ANTXR2, MAN2C1, VPS25, PDIA5, SIRAL1, RAD51D, SLC2A9, MSH5, DQX1, ZNF773, CHD1, CASP8, PPIE, ZNF737, SLC17A6, RSRP1, SDC4,
WTIP, ECI1, ABCC10, SPRY1, BMPR1A, AUTS2, SCARB1, MRPS35, COPS6, DELE1, FHIT, TEX48, PEX14, ACTR3, ZGPAT, STRADB, ZNHIT6, RSAD1, ADAM15, SNRPD1, CFLAR, MYD88, WDHD1, E2F8, PANK1,
ARID1A, SPNS1, NRSN2, CPNE8, NFS1, TM9SF2, FAM13B, MRM3, ANKRD37, HSPA9, ZNF786, IKBIP, MPZL3, ALG1L1P, LGR5, DCAF17, ETAA1, SGPL1, STX18, DDC, SRGAP3, KHK, AGPS, ARSD, SLC41A3,
NOL4L, HJV, SHC2, TTC33, HSPB9, MKRN1, ESYT3, PARP12, RSL1D1, EIF2B1, BORCS5, VWC2L, GGPS1, GIT2, MRPL48, RBFOX2, KCNC3, BANP, LASP1, SLC44A4, TIGD1, PPP2CB, ERLN, POLD3, PSMC4,
DVL2, MDM2, DNAH2, ROBO4, GPATCH2L, DENND3, FNBP1L, NUDT19, BCL2L11, PTRH2, TENT5A, ALDOC, ZNF839, CTDSP1, ZNF221, DLG4, APPBP2, NBAS, TRIM67, NDUFC1, RPAIN, TMUB2, UMPS, ACADVL, AGAP1,
NBPF15, IL6R, SYP, FPGT, EAPP, SIRT1, APOM, SLC40A1, DSTN, SMG6, ZNF687, CCNA2, TMEM161B, MEX3D, BORCS7-ASMT, PUS7L, SENP7, ZEB1, RAB36, H2BC5, ANKDD1B, RAB18, AIFM2, LIG4, CPLX2,
EEF1AKMT1, MADCAM1, OST4, WDR43, PSTPIP1, SGPP1, ASCC1, ZBTB45, TEFM, SMIM15, NSUN5, MYO5C, MKKS, AKR1C1, MAB21L3, RNPC3, EVA1B, BTRC, CREBL2, ZNF609, AKT2, PPHLN1, SECTM1, GNB1, CDK18,
SIKE1, ERLEC1, CNTNAP1, SULT2A1, CCR10, BNIP1, SERHL2, TNFSF13, ADPRM, HES1, POLD4, ANKRD17, RHBG, BRAF, NUSAP1, ADGRF3, SMOC1, JAG1, ITCH, ZNF195, CD52, LDHD, MARCHF7, CLK4, VTA1,
CLDN4, FAM177A1, DNTTIP2, SLC29A1, HDHD3, VEGFA, FAM133B, REPIN1, BRD8, MAP2K3, ANO10, RFX4, PRELID2, PCDH1, PIGM, RPS6KB2, SP7, LIMD1, GBA2, TOB2, CYB561D1, TRIM39, MAPK11, ZNF830, KIAA1143,
HMGB1, THUMPD3, TSLIG3A, EIF3A, TSACC, PKM, RASSF1, DAPK2, SHMT2, ABAT, IGF2BP3, FAHD2A, FOXA2, FAM161A, TMEM106A, LRIG1, PSAP, NGRN, SMARCA4, TBC1D4, PEX3, VAMP1, TMEM33, TRIM23, GRSF1,
BTBD16, ZNF337, PEBP1, PLXNB1, CHD4, NCOA4, LINS1, ZNF827, SDF4, ZNF112, MTERF3, SNTG1, INTS1, ZNF644, NOL12, OGFR, KLF10, DHX8, RAB11A, ARRDC4, TGFBI, RPL7, STARD5, TCOF1, BTG1,
THRAP3, MRPL55, PSPH, HSPA2, TAF3, RBMS1, CDK11B, ADGRB2, COX18, WDR74, RFC4, CASP10, EPHA2, RBKS, HHEX, NIT2, CREM, TMEM203, REXO4, C2, GORAB, GNA12, MRPL27, SPOPL, DCUN1D4,
RNF149, DNAJC25, FAF1, KDM3A, EIF4A1, NPC1L1, ITK, PRSS48, UTP20, TTPAL, QKI, ZNF429, TAF12, PIGW, FEM1A, KANK4, ZNF740, THOC3, NUP88, TMBIM4, CTR9, SMAD6, MCMBP, GORASP2, ZBED8L,
FRS3, CHLSN, DBNL, TRPM2, INO80D, NUP93, ZNF781, METTL25, TMEM170A, TIMM44, C16orf46, SLC12A4, ODAD4, CDK8, ANGEL2, CLPX, HRH3, LONP2, SUGCT, NOL8, BIVM, TMEM14C, PSMG4, LRRTM3, FAM3B,
ANKRD11, MCM6, SPHK1, ATP5MK, STOX1, TMED7, MRPL15, VPS51, FAM219B, ELAC2, VPS13B, EFCAB13, AAR2, PTPRG, SLC11A2, RINT1, DHX35, TRIB1, H2AZ2, YAP1, MICB, TNFSF4, CASTOR3P, SMC4, SYNJ2BP,
BMP4, ARMC6, UPF2, POLR2C, ANKRD31, ALKBH3, HDDC3, MTA2, TSLIG3B, COX8A, MAP4K5, SNAPC3, ERCC4, THAP4, RPL29, COQ8A, CDK9, ZNF491, IFT46, SELENOI, YES1, PHOSPHO2, ANXA10, SH3YL1, PPIA,
PSME3IP1, SLC44A1, RABGGTA, POP4, MRNIP, KBTBD7, SMAD7, NPLOC4, SCARA3, GBA1, DOLK, CCNL1, BEND6, H1-2, TJP2, FASTKD1, ISM1, VPS18, CAAP1, TICRR, SOCS3, DHTKD1, SYT4, SH3BP2, PALM2AKAP2,
BUB1, ADNP, ZNF616, KIF15, TRIM26, ZNF233, MPI, CCDC192, RCOR3, PHLPP2, FAM222A, ATP13A4, FAM114A2, LRRC37A3, COPS4, DCXR, MANBAL, FBXO11, SNX30, CLCN6, CEP250, KPNA6, IRF2BPL, SVOP, SURF6,
EHD2, ID2, CHTOP, CHMP6, SMIM29, TRUB2, TRAPPC12, FBXL9P, AGK, ERI1, ENO4, REV1, AZI2, ANAPC16, ZC3H7A, TCEA2, ZHX2, UBOX5, TSLIG2, MLF2, C4orf36, TSN, UQCRB, EEF1AKMT3, KDM3B,
OTOP2, HSD11B1L, NPM3, ZNF432, TANK, PLEKHB1, VCPKMT, HTR5A, TIMM29, API5, FPR1, NDUFB7, MCRS1, KRIT1, DNMBP, BAG6, UGT2B10, BAZ1B, HTD2, CWF19L1, EXOC3, ZNF84, PCGF5, MAGOH, SYNE4,
PER2, PRPF40A, YOD1, TOMM6, LRRIQ3, MXD1, TIMM50, FOXN2, SCFD1, SLC18B1, ELOVL2, DDX51, DDX47, ZDHHC12, OSCP1, TRNP1, RB1CC1, GOLGA1, KNL1, ATP5MF, NUB1, FBXO4, TPM3, NOXA1, ZNF202,
SLC45A4, LGALS1, ZNF841, DBNDD1, COMT, GTPBP10, SPG7, SMAD4, SNRPB2, AKAP1, PANK3, YWHAQ, EPCAM, TRIB3, INSIG2, PTDSS1, IL4I1, CELF1, DDX3X, BBS9, DHRS12, DYNLT2, APOC4, PCGF2, ELAC1,
NBL1, FDXACB1, PIGL, NKAIN1, PLA2G6, CENPX, TMED10, TBC1D19, HAGH, COA5, TPM4, CCDC82, WASHC2A, MYO10, CDCP2, MTIF2, SACK1D, ZBTB11, SNU13, ZNF843, NXF1, EXOC3L4, CISD1, TEX10, PSMD11,
GEMIN5, HSPH1, ANGPTL8, SUGP2, CDH23, BCL2L2, GFI1B, NCAM1, EDC3, ALMS1, CPOX, MRPL30, PPP4C, FBLL1, ZNF852, TTLL11, PIKFYVE, CDK5RAP3, IL18R1, USHBP1, LEMD2, KLHL27, PCDH9, SLC25A16, HDDC2,
SYN3, SHBG, KIF2C, UBAP2L, SLC35A3, IQGAP2, DNPEP, MUS81, ZNF653, IRS1, MEX3C, ABHD3, PDLIM1, WFIKKN1, PRKAB2, SLC22A11, PLEKHJ1, RNASEH2B, MAP2K2, SUCO, ATXN1, RAP1B, TRAK2, PXYLP1, HP,
CUL9, HTRA2, MAPK8IP1, KMT2D, SLC35E2A, SF3B6, METTL14, ATOX1, EEF2, CDC42, SP2, EPRS1, TTBK2, DNAJC18, PC, MTX2, LARS1, PCLAF, PLEKHH1, ACAD8, SC5D, ST13, RGMB, MFSD1, ATAD2,
PCBD2, FBXO46, TAF9B, MED15, CDHR2, ARHGAP11B, TM9SF1, NAT9, ZFYVE26, ZBTB35, A1CF, ZNF708, RIN1, OSGIN1, PALM, JARID2, ZNF398, EOLA1, POFUT3, ARID2, AURKA, RGS5, MYG1, TINAGL1, VPS45,
TBPL1, ZNF76, ADRA1D, PTPN2, ZNF397, MROH8, DCTN5, ZNF658, PLAAT3, NOL10, TCF12, GPR37L1, CPNE1, NUDT7, IPO13, MAN2A2, FSAF1, TRMU, NDUFC2-KCTD14, EMSY, USP2, RNF6, PTBP1, RAD52, GNPTAB,
KCNE3, ZNF121, PRMT7, PTK7, PCNX4, AGO2, DBP, SAE1, RAB11FIP5, RAD51C, LTB4R2, BBOX1, COX16, SLC20A1, SSR1, VAMP3, BRI3, UBE2F, CENPT, ZNFX1, MAP4, DENND10, PDAP1, BTF3L4, EFNA1,
ZFP69B, INPP5D, UVRAG, OSBPL6, NDUFS3, COPS7B, GPATCH4, SLC46A1, ZNF562, KRTAP3-1, SRA1, CEP68, COX7A2, PYM1, ZNF518A, XXYLT1, SLC39A11, RUMY1, EEF1D, ASL, NDUFA9, RBM23, FUT6, VPS72, EXTL3,
VASP, RRM2B, DNAJC14, CENPU, HECTD3, HOMER2, N4BP2L1, WDR48, PCDHB9, PPID, ALKBH1, DNAJA2, TEAD4, JUNB, GGA3, PNPLA7, TTC17, NOC3L, EIF4E2, HIBCH, C5AR1, EGLN2, FIGN, CFAP99, TPH2,
FCHO1, SLC22A9, TBC1D13, CORO1C, TAF10, RHEX, ZNF778, CDK12, CTDSPL2, TMTC3, ALAS1, CSRNP2, ACLY, SAXO1, RPP21, CCL16, SDHAF3, PSMB7, TBX15, NOP10, RSRC2, MRPL36, RCC1, H2BC13, LGALS3BP,
CHST12, COMMD7, ARMC7, LAPTM4B, FTCDNL1, TARS1, TMEM82, CFB, C11orf68, ABCF1, LARS2, LIG3, DRAP1, TARBP2, TTC12, PTGR2, IDE, DRAM1, DMGDH, HIP1, SPMIP6, SEPTIN1, ETFB, PPP6C, EXO1,
CSTF3, C1GALT1C1L, PGK1, PAQR9, PRSS27, NIP7, PIP4K2C, MROH1, MNMIP1, SETX, ZNF512, ANXA2, RLIG1, RUNDC1, HIVEP1, DYNC2I1, CEP57, MTMR4, PDIA3, EZH2, MRPL58, DGCR8, MTHFD1L, BCORL1, MCM2,
RPS27A, TMEM102, NDUFAF6, POLG, ARPC5, TCF7L1, SAMM50, ATAD3B, FBXO34, WAC, CCDC9B, ATG5, AP4B1, ZHX1-C8orf76, PPARGC1A, HINT1, PLEKHA4, COMMD2, SHFL, ZNF649, MTFR2, ZNF596, GPR19, ATG4B, FHIP2A,
BNIP2, R3HCC1L, LMAN1L, MAN1A1, DDX52, NDUFAF5, DET1, SNX18, PLK1, SLC15A4, OSTM1, RPH3A, LSM10, MRPL44, MCFD2, PPP2R1B, HEBP2, CASZ1, SQOR, ZNF878, LEMD3, BCL9L, VDAC1, FANCD2, USP30,
SGSM2, DEPDC5, BPHL, SLC17A9, NCBP2AS2, MTMR9, EP400P1, SPIN2B, ACOT11, MYH9, USP39, PHC2, HOXC10, EPS15, CFAP20, FGD4, CRK, ALDOA, IGHMBP2, CERS6, NR2C2AP, FGF11, TMEM39A, KATNB1, HSPA1A,
METTL4, PROCR, RGS12, RGS14, PDE4C, IQCB1, DNAJB12, TXNDC12, PRPSAP2, NDUFAF1, CHST6, GLMN, NUDT13, LIG1, KAZALD1, FAM220A, MYL6B, POGLUT1, UHMK1, CD276, DENND2B, CTTN, ATF6B, WBP1, C2CD4A,
ZNF780A, ECSIT, LTBP1, MATR3, DRG2, RPL6, GPHRA, HBP1, KMT2C, CALM1, ONECUT1, C12orf76, UBASH3B, PLA2G4B, HTT, GAMT, ARPP19, OLFM1, RNF141, METTL5, SERPINE2, VRK3, ZCCHC17, SLC39A10, ELOVL6,
HTR1A, MAFK, PAXBP1, PIGP, TRAPPC6B, PNRC1, SZT2, TAB2, EBF4, PSMB1, RAB10, CYREN, DYNC2I2, SRP9, POLR2H, YBX1, DNLZ, SLCO4A1, KAT6A, KNTC1, NAV2, VTN, DPP8, WDR37, PRPF18,
UBALD1, NFATC4, VGF, CDK5, PAWR, KCTD8, TMEM150B, NFXL1, SOCS5, SPTSSA, ANKRD16, MAP2K1, RTN2, PSCA, SNX11, SPRED2, TPRA1, LSS, STIM1, PCDHB2, TRNAU1AP, PDS5A, NDUFS8, SLC35F2, TRAPPC9,
ST3GAL1, ZNF783, ASNS, ZNF443, SLC16A5, USP19, FGD6, SP6, NID1, MNX1, ACVR1, APOA2, AP5M1, POU6F1, STK10, KAT5, ADIPOR2, SLC68A1, ASTN2, DNM2, EIF2D, PDF, CYP2E1, CARS1, FADS1,
RAB31, SP100, YWHAE, ARFRP1, TMCO2, PSMC2, BORA, RAB8A, RASSF7, ZBTB10, TMEM101, ZBTB6, HMG20A, OGT, LRP2BP, ARL6IP5, NCOR2, SANBR, DCTD, POT1, VMAC, SEPTIN10, SORBS3, RAD9B, SNAPIN,
TCERG1, CCZ1, HMGA1, CEMP1, RUSC1, MED8, TNIP1, CD247, ZNF384, AFG2A, TRABD2A, HSPE1-MOB4, SLC35H1, BIRC5, THTPA, AIPL1, UBE2F-SCLY, RAB20, CCT4, OTUB2, TMEM14B, CWC25, CLP1, PPM1N, TUT1,
KHDRBS1, GLE1, POMGNT1, CLPB, RUSC2, RRM1, PPP1R3C, BAIAP2, RAB43, ADAM29, GOLGA5, CCT3, SMARCE1, NVL, YME1L1, MGRN1, RHBDF1, PTPRS, TTC9C, SUV39H2, DUS1L, FGFBP3, CHIC2, USP8, TAGLN2,
TESK2, TNFAIP1, C19orf12, NDOR1, C21orf91, ANKS1A, NCAPH2, RAB7A, NES, TIMM22, NRN1L, MACROH2A1, HRAS, HPR, USP40, NME1, RPL26L1, TRIM74, DECR2, PPAT, SPECC1L, CBY1, FANCM, AEBP2, FBF1,
NSA2, CHD5, MYDGF, SERPINA3, PEMT, MZT2B, ARPC1A, POLR3G, IKBKG, ZNF3, SNAP47, SLC37A3, NANOGP8, FAM8A1, SLC38A2, ODR4, EXOC1, ISLR2, PLAGL1, PLEKHG4, AP2A2, MTHFD2, TMEM134, TOR1A, C2CD2,
AGL, DIS3L2, CCNDBP1, ASPH, PBK, IMPA2, B3GALT6, ETV4, AP1G2, TMEM129, FZD1, RPL36A-HNRNPH2, DKFZp434P228, BRMS1L, ZNF148, IKBKB, TPRKB, CLDN6, PPARD, ITPR1, NDUFS2, CLDN14, ZC3H7B, COCH, RPIA,
MAP3K13, ZNF426, CFAP69, CHFR, JRKL, WDR73, EXOC4, MZT1, TM7SF2, RAP2B, RPL36, WDR5B, THADA, GBX2, AK2, MDC1, GTF3C3, SULT2B1, ZC3H18, TMC7, TLNRD1, TTC3, RBM12, ARFIP2, MCCC1,
UQCC6, WDR27, PRMT2, CFL1, PAGR1, ZNF628, RABL2B, SLC23A1, RAP1GAP, VWA7, DOK1, CYCS, RESP18, MBD6, RNASE4, CARD8, RFC1, LRRC8C, TFR2, ARHGAP21, CUL4A, CCDC18, ERMP1, DBI, SRFBP1,
NDRG1, MRM1, NME2, TBX6, AFMID, UBE4B, ZNF263, CHGB, U2SURP, DNAJC11, ABI2, MARCHF3, SNX14, ZNF264, CALCOCO2, PHIP, VEGFD, ABHD10, CIAO3, PYROXD2, RAPGEF6, NEDD1, TRMT61A, PNKD, ACOT13,
DOCK6, DCP1A, CAT, FNTB, SLC9A5, NDUFA6, RBBP9, DNAJC2, PCBP4, NTAN1, ZNF738, FAM43A, WDR70, RNF145, ELMO1, IGFBP1, TERF2, PDXDC1, BUD23, PHLDB2, TOMM22, PRR14L, FOXJ1, GTF3C5, AGFG2,
IER2, FRMD6, GUSB, ATG3, TAMM41, UBA52, CHST13, RAD9A, NEU1, TIGD6, DYNC1LI1, TBC1D23, ZFP91, UQCRC1, SIL1, SLC2A4RG, GREB1, MTHFR, COX14, AFF1, CLK2, RRS1, SLC35B4, CCNT1, BCL6,
RNF103, TMEM208, PCK1, HPD, ADRM1, MRPL39, ATIC, FRRS1, PSMB3, ZNF182, SHANK2, ING1, GALE, ATR, EXD3, KLHL18, DDX56, BBIP1, UNK, ASGR1, DHX38, RHBDD3, EIF5A2, RUNDC3A, PTDSS2,
PGD, PROX1, DYRK1A, KHDRBS3, ST3GAL2, RNF146, PHF5A, SEC22B, BET1L, SNRNP40, ZNF570, TMEM41A, GMNN, FNTA, ERCC2, RAB3GAP2, CCDC174, UGDH, RHOBTB3, PARL, SSR3, PPP4R4, MARCHF8, ACSL5, TACC1,
NR1H2, PRRT1, ABLIM3, ASB3, ARFGEF2, C3, FAM228B, DTL, ZNF770, DYNLRB2, METAP1, IDH3B, FBXO30, ERLIN2, RABEP1, PRKCH, DHX29, SEMA4C, KIAA1586, RAD54L, RPS29, MANSC1, HAUS6, ASB7, C1orf35,
PKLR, MYO1B, INPP5B, TMED2, MDN1, ANKRD13A, LACTB, MTMR2, POMT2, ADCY10, MICU3, CCDC134, GPN2, BAG3, CCDC25, DSP, SRRD, USP54, ANKRD9, RHBDD2, GNAL, PPCDC, ULK4, USP22, GTF2H2C,
SCAMP2, GRM2, METTL1, DHRS13, HSPA5, TMED8, NSMCE1, RFX2, PTPN4, GADD45B, VAMP8, PIGK, GARRE1, SLC27A2, ZNF714, SSNA1, NOC4L, MRPS31, TMT1B, MTF1, HMOX2, CABP1, POLR2M, ACAD9, DHFR2,
BRCA1, SLX4IP, DHX34, CCDC157, HMBOX1, CDIPT, U2AF2, CMSS1, BCAT1, RBM12B, GPRC5B, POLR2J3, RBPJ, C9orf43, APLP2, CBFA2T2, TMEM179B, MTREX, RBM39, FSD1, PIPOX, TMEM69, SYNCRIP, RTBDN, UBE2L3,
NOSIP, RPS19, SNTB2, HEG1, ZDHHC18, ZNF451, MRPL3, UPF3A, LEPR, TBC1D16, CCDC71, ATP23, SREK1IP1, EAF2, DNAJC25-GNG10, HSF2BP, GDF15, PNPLA3, GFAP, ABHD14B, LHFPL1, E4F1, GLOD4, LRRC9, COX19,
MICAL3, ADRA1A, LRPAP1, ERCC5, GPX4, RPL24, CDKL4, HOXA1, USP9X, ZNF106, DKC1, ALDH18A1, KATNA1, TRIM50, H2BC18, CARTPT, GLRA1, SLC25A36, ADK, SEC62, ZNF250, LIPT1, TMEM105, UBR7, STX3,
MAGEH1, FCGRT, TFEB, RNF2, RXRB, RCL1, ISG20L2, TBX3, CYGB, BARHL1, CIC, SLC30A5, NLRC4, SLC38A4, TMEM205, RFC2, PSMB4, AHSG, CCDC86, ZNF185, EIF3B, ZHX1, BSDC1, SEC24A, GSX1,
GTF2IRD1, RAB5C
